Cell type: Myeloid dendritic cell, Kidney
Species: Homo sapiens
Database: CellMarker 2.0
Cell Ontology: CL:0000782
Papers: Multiplexed droplet single-cell sequencing (Mux-Seq) of normal and transplant kidney. American journal of transplantation : official journal of the American Society of 2021 (PMID 34687145)
Tissue: Kidney
Condition: normal

Marker genes (1):
- CD1E (CD1e molecule): experiment (PMID 34687145)
